Organism: Mus musculus
Source: Enrichr library ChEA 2022
Set type: target genes near binding peaks of a transcription factor in ChIP experiments
Resource: https://maayanlab.cloud/chea3/

Genes (1679):
Xpr1 Cpvl Snn Galc Rnf32 Crtam Tmem33 Ndufb2 Il1r1 Mfap3 Krtap7-1 Letmd1 Sspn Grid2 Ubash3b Lrrc40 Prr5l Xrcc4 Sorl1 Kif5c Mylip Acadl Ccdc85a KRTAP13-2 Slc30a1
Actn4 Rbm4 Cachd1 Kidins220 Clip1 Irx4 B4galt5 Crnkl1 Prdm2 Bcl10 Smarcal1 Fam174a P2rx2 Ppp3cb Arsj Frem1 Chst9 Reln Ros1 Slc8a3 Tmem79 Khdrbs3 Prkce Fxn Ano4
Wnt7b Pou1f1 Swap70 Slc16a7 Tpd52l1 Spp2 Cd8a Clvs1 Ptgs1 Thsd7b Slain2 Hadha Slc5a3 Sp4 Purb Arhgap18 Rad23b Fut9 Pafah1b2 Cpne4 Cables1 Wwp2 Mmd Ptn Plekhh1
Camkk2 Rabgap1l Dnajc15 Klhl29 Creb3l2 Arhgap39 Crabp1 Pcdh18 Sox6 Apob Lgr4 B3galt1 Slc1a4 St7 Mbp Tmem53 Enpp6 Alg14 Wdr3 Ezr Podxl Wdr7 Pofut2 Tcf12 Scin
Ctdp1 Meis1 Gphb5 Fzd1 Cited2 Gpr141 Cckar Aph1b Efnb3 Elf5 Tmem59 Bmp8a Akap1 Pdlim3 Slc7a9 Dclk2 Jam3 Prim2 Purg Slc17a6 Ass1 Tbx2 Ube3a Dync1i2 Arhgef7
Ebag9 Myo5a Itga4 Bin1 Eea1 Tiam1 Ntn1 Ppp1cc Nek11 Pak2 Ldhal6b Stam Sema3c Mctp2 Rnpc3 Chchd6 Opn5 Pigt Opcml Hnf4g Ndufv3 Sh2d3c Ccdc7a Mis18bp1 Rybp
Slc1a3 Apod Vta1 Kcnh5 Dguok Gpm6b Iqsec3 Bag1 Ppp1r15b Tfec Wdr1 Wdsub1 Epha5 Xkr5 Lbr Mthfd1l Postn Megf10 Aven Mbnl1 Gas7 Ntm Plxnb3 Cdh19 Bbox1
Xpo4 Med8 Mkrn1 Pemt Ranbp6 Map3k1 Bet1 Magi3 Derl1 Trub2 Tmem100 Gng13 Cacng3 Sult1c2 Sgsm3 Mycbp2 Exo1 Tbx18 Bbx Dennd1a Maged1 Prrg4 Emb Gpr37 Mc2r
Elovl2 Tfdp2 Nkx6-2 Aldh3b1 B4galt6 Btg1 Pou2af1 Trpm3 Tmem164 Hus1 Slc35a5 Cdh6 Wdfy3 Slc26a7 Zeb2 Ramp3 Slc4a3 Gpr63 Msrb2 Prg4 Dapk1 Ncoa2 Rimbp2 Memo1 Pou5f2
Gpam Efr3a Gns Rab18 Fgf7 Pax1 Fbxo8 Plxdc2 Tgfb2 Prpf18 Flnb Gtf2h1 Nodal Rbm22 Tollip Grb14 Irx1 Olfm3 Apba2 Rhoh Kcns2 Pam Oxct1 Nphp3 Ccng2
Tm7sf3 Tmem106b Id2 Grxcr2 Rgs7bp Rap2a Trim72 Ggh Rps4l Lnpep Ptpn12 Zfand3 Sst Snx18 Uchl5 Fgd4 Cntln Camk2d Lhfpl2 Vldlr Pabpc6 Lrrtm4 Snx19 Ado Spc25
Sox11 F2 Gnaq Rnf138 Alx4 Nrxn3 Gbe1 Ubtd1 Htr2b Fam3c Gch1 Ptch1 Notch2 Fez1 Lzts1 Cpped1 Lrrn3 Sh2d4b Slc38a9 Rab12 Lrrc4c Urm1 Bbs10 Tubgcp5 Pde6a Fzd2
Sod1 Fam76b Sec61a1 Sgcd Atoh1 Stx8 Alcam Dcaf8 Ezh1 Lrrc7 Cask Gpr85 Gpr20 Basp1 Zfp36l1 Tsc22d2 B4galt1 Zdhhc2 Epc2 Map2k6 Slfnl1 Mpo Vgll2 Slc30a5 Tmem140
E2f3 Mfhas1 Bub3 Cubn Coa5 Hmga2 Polr3b Zic1 Rgs14 Smarce1 Fbn2 Wwp1 Tnp1 Myct1 Rnf152 Pbx3 Chchd3 Nek1 Pou3f3 Tubgcp3 Secisbp2l Rrs1 Nfil3 Tyw5 Crx
Adora3 Stx6 Prkacb Scrg1 Gja1 A1bg Plk2 Shank2 Zfyve1 Snrpb Ccny Taf2 Dhx36 Pctp Cradd Grm7 Nlgn1 Mthfs Gorasp2 Hipk3 Rasgrp3 Cd300lf Mbd2 Dpy19l3 Exoc3
Tmem196 Nacc1 Dleu7 Nmt2 Crhr2 Abcd2 Xtbd1 Pth2r Agk Pde1c Itgb6 Mdfic Slc48a1 Sgms2 Nrcam Gatm Sh2d4a Hexa Tsc22d3 Fgfr2 Zbtb37 Nedd4l Dlat Fam107b Fntb
Col4a1 Csnk1g2 Rap1a Stag2 Agmat Slit2 Foxq1 Nsg1 Shisa3 Kcnv1 Kcnk9 Ddx59 Cpd Abcc1 Bmp3 Pde4b Tspan3 Pik3ap1 Mios Cd2ap Rps6ka2 Slc2a2 Ehhadh Lbp Phtf2 Ncam1
Azin1 Cdk19 Sh2b2 Npas1 Phactr2 Fos Mcoln3 Tmem163 Ano6 Lrrc4 Igf1r Cdca7 Psen2 Negr1 Ralgps2 Neil3 Akr1d1 Grik2 Thsd7a Olfml2a Ppp1r12a Nipal2 Ptchd1 Akna Trh
Wnt2b Palm Itpr3 Atp10a Zcchc12 Dcx Actl7b Pcdh17 St8sia2 Tnr Trdn Stk40 Pwwp2b Ppp2r2a Srsf4 Akap11 TP63 Cacnb2 Bend5 Slc18a2 Dcbld2 Grip1 Slitrk5 Arhgap26 Mrpl17
Cpm Nrg1 Manba Mgat4c Dync1i1 Tmed10 Tle1 Maoa Mafb Cadm1 Cacna1d Plg Snx7 Nr1h4 Myc Ripk2 Cdc37l1 Cyb5d2 Rcn1 Atf1 Has2 Gpx7 Id4 Wars2 Arhgap28
Kirrel3 Eepd1 Psmg4 Ugt8a Rhcg Papola Npy2r Cul1 Dusp4 Corin Ddx10 Lrp1b Sypl1 Adamts9 Dab2 Etv5 Ddhd1 Tbx5 Dpyd Vps37b Myo1e Atp8b1 Casp8ap2 Pawr Plcl1
Efna5 Chrd Rac1 Fam91a1 Wwc2 Stard13 Cdc5l Dchs1 Muc15 Eif2ak1 Acvr2a Tom1l2 Arid4a Npy Reck Plxnd1 Epb41l3 Rapgef2 Plod2 Slc1a1 Dnajb9 Pias2 Jag1 Rwdd3 Akap6
Srek1 Fhdc1 Zfp64 Rrn3 Sptan1 St8sia4 Csn1s1 Cdh11 Hace1 Rnf217 Nfia Dscam Afg2a Olig1 Sema5a Morc3 Jkamp Rfc3 Fgf12 Kif16b Hspa4l Efhc1 Tnfsf11 St6gal1 Stard3nl
Dnase1l3 Efcab3 Slit3 Capza3 Cxcl11 Kcnj12 Sae1 Suclg2 Gadd45a Cadm3 Samd3 Slc75a1 Smc5 Pcdh7 Rttn Ccnd2 Cdc42se2 Dok6 Zeb1 Oprm1 Dlgap2 Nt5dc3 Trpc7 Siah2 Cdc27
Tcerg1l Gpr158 Col14a1 Zbtb10 Irak1bp1 Slc30a7 Dusp10 Creb5 Xrcc5 Serinc5 Lap3 Dclk3 Bcl9 Ppp2r1b Ext1 Ubtf Snrk Gap43 Cd24a Cds2 Emilin3 Cps1 Aanat Wwtr1 Mocs2
Utp18 Pgap1 Pgr Il1r2 Adam7 Ncs1 Vwa3a Osbpl9 Plcb1 Neurl2 GBA3 C1qtnf7 Ric8b Ndufs5 Rfx3 Arhgap15 Nr3c2 Dmrtb1 Klf7 Ctnna2 Sntn Srgap2 Dpp10 Shisa2 Tbc1d5
Cyp1a1 Coq3 Tgfbr3 Rps17 Tbc1d10a Chac2 Ptafr Ccnb2 Penk Mex3b Usp15 Errfi1 Wbp4 Rptor Ap3m1 Nr3c1 Tnni3k E2f1 Adar Heatr6 Vwc2l Pcsk9 Slc45a1 Lats2 Mtmr10
Abca5 Gpr68 Klf13 Btf3 Tsg101 Cdc7 Tmem17 Utrn Ptpn4 Stag1 Frs2 Ndst4 Tanc2 Tle4 Nup35 Cga Kcnj2 Limch1 Gmpr Slc6a15 Dpysl3 Rell1 Sat1 Tbx3 Sox2
Rnf144b Gfra1 Abca13 Imp4 Cul3 Abra Gsdmc Btg3 Dyrk2 Usp47 Chuk Tph1 Tubb6 Kcnrg Chst11 Azi2 Grhpr Arhgap24 Il22ra1 Slc38a1 Epha4 Cd83 Chd1 Fabp2 Det1
Elmo1 Csgalnact1 Ston1 Ivns1abp Ptx3 Igsf11 Amph Socs1 Galnt3 Hcn4 Nf1 Il1rl1 Ccnh Rsbn1l Nap1l4 Ckmt2 Bcat1 Papss2 Cpa6 Clip4 Kcnj5 Cbln2 Sec23a Daam1 Plekhg1
Zswim2 Siah3 Ube2d3 Ndst3 Dpp6 Mapk3 Mark1 Slc24a2 Tinag Mib1 Pdk4 App Il1rap Eno4 Jak2 Slitrk6 Cyyr1 Usp46 Faf1 Itgb8 Neurl1b Kcnip4 Sorcs3 Mgat5 Idi1
Csmd1 Ophn1 Dnajb8 Schip1 Dcc Xpnpep1 Igfbp7 Usp25 Tmx1 Cdh2 Atg4c Chrm3 Rnf13 Tnfrsf17 Spred2 Gna14 Mon1b Tut1 Rraga Ephb3 Wdr75 Nln Muc13 Plcd4 Gldn
Bcor Srpk2 Aqr Fstl4 Itga11 Nmd3 Kalrn Pdlim5 Sertad4 Gdf6 Clec14a Xrn2 Rgma Btd Csrp3 Dgki Reep3 Rev3l Slitrk1 Bzw1 Ankrd44 Dnajc27 Bach1 Itgal Rnf24
Gtf2e2 Spaca1 Atf6 Col5a2 Ghr Kcnn2 Trpc3 Npffr2 Inhba Metap2 Pmfbp1 Fggy Trhde Tnfrsf1a Lifr Ak7 Csnk1g3 Dnajc12 Sema6d Nkx2-2 Ttr Dcn Tank Osbp2 Grik1
Srp72 Stim2 Capn5 Ssu72 Cetn3 Grin3a Nup160 Hdgfl1 Cntn6 Akt3 Adam19 Slc44a3 Wdfy2 Tmem170b Ptprm Cog6 Pkia Tbl1x Cdv3 Pls1 Htr2a Eif4g2 Adsl Rbm25 Abat
Egfl6 Fchsd1 Rbks Ccl28 Nrsn1 Zc3h14 Lmcd1 Ddx18 Chac1 Efnb2 Hnrnpa2b1 Gmnn Xrra1 Pdap1 Zmat4 Ddo Clint1 Gpt2 Arhgef37 Aff3 Impg1 Ppm1b Tmem192 Tbl1xr1 Mpg
Gdf7 Ap1s3 Cplx2 Yipf7 Dpy19l1 Ada Pik3r1 Pax7 Prokr2 Sox13 Ints10 Med28 Sv2c Dmrta2 Vti1a Ctdspl2 Brd4 Poldip3 Lrrc55 Ppil4 Pias1 Herc2 Nxph1 Tsga10 Klhl14
Gpr151 Acap2 Zkscan3 Arhgap21 Lonp2 Dtwd2 Pitpnb Nup155 Pard3b Pten Scrn3 Gdnf Invs Banp Fbxo11 Zdhhc21 Pkn2 Mme Hs3st1 Syt13 Exoc6 Acss3 Pcdh20 Psapl1 Shisa6
Gpr149 Trub1 Eif1b Sema3a Gnpda2 Orai2 Cth Triml2 Foxj3 Gabbr2 Pcyt1b Kif13b Pabpc5 Dad1 Kif1b Sox10 Tox P2ry12 Hcrtr2 Ranbp17 Mdga2 Atp6v0e Necab1 Adcy5 Fbxo33
Hrh4 Lipi Plch1 Sgms1 Hapln1 Mical2 Cntnap4 Tspan11 Kcnma1 Arl6ip5 Itga1 Pltp Aarsd1 Cyfip2 Spink13 Epb41l4b Fut8 Setd5 Jrkl Arhgef12 G2e3 Prkca Rrm1 Golim4 Bmp2
Itga8 Spock3 Dip2a Tmem135 Arl4a Rnf144a Ppfibp1 Pou3f4 Lypd1 Lef1 Odf1 Mtus1 Hcn1 Cdkn2b Fign Tmem182 Bmp4 Maf Bard1 Gpbp1l1 Crb2 Ank3 Brix1 Map4k4 Ccl25
Tjp1 Ccr5 Pde3a Pex11g Hemk2 Synpo2 Rprm Scfd1 Kcne4 Tti1 Dnm3 Tax1bp1 Fzd8 Slc6a1 Maob Tbc1d2 Sos1 Adamts7 Tbcc Cacna1b Uck2 Hivep3 Fshr Tshr Dcaf5
Phyhipl Tsc22d1 Mitf Foxo1 Sntb1 Slc35h1 Dpysl5 Arl6ip1 Asah1 Prss23 Cdk5rap2 Calu Rapgef5 Cd180 C1qtnf9 Trafd1 Rnd3 Thada Rtkn2 Trpc6 Osr1 Clrn3 Armcx1 Cdc42 Pdss2
Oxgr1 Lhfpl1 Cenpk Arap2 Mex3c Robo2 Bhmt Stk39 Rnasel Kcnip2 Nr1i2 Vcl Stk11 Amn1 Sestd1 Prex2 Fam43a Plcb4 Tmpo Gfra4 Dpys Neurod6 S100a11 Scel Twf1
Tnfsf13b Gria3 Samd4 Cbfa2t2 Sos2 Aldh18a1 Ppp1r1c Clstn2 Il16 Lemd3 Chrna7 Psmd10 Mab21l2 Dio2 Dusp14 Jak1 Slc14a2 Lnx1 Lrrtm2 Cdyl Vac14 Ptgfrn Adam17 Phtf1 Chd6
Brf1 Nrp1 Exosc9 Pmaip1 Mob2 Sesn3 Arhgap5 Sec14l5 Hspa8 Sp8 Snd1 Galnt9 Ercc8 Foxg1 Ppcdc Nr2f2 Lmnb1 Sema3e Zbtb1 Slco3a1 Slc24a5 Ets1 Rab32 Ppp4r2 Phex
Slc39a11 Cdh10 Psat1 Tmem63a Tcp11l1 Ppic Gas2 Pou2f1 Pde1a Slc10a2 Ablim2 Stk32a Tmem126b Paics Trim24 Angpt1 Uchl3 Lrrtm1 Cnot4 Gk2 Nol10 Cdc42bpa Tbc1d14 Nol4 Adamts5
Erbb4 Gfpt1 Tet1 Nars2 Dmd Atp1b3 Syt1 Dkk3 Ccdc32 CNTNAP5 Htr1b Mapre1 Stk17b Lrrk1 Cpe Tns1 Cdh8 Rasgef1c Gabarapl1 Megf9 Slc7a11 Lpar4 Pde4d Lrpap1 Kcna3
Rit2 Paqr5 Ndufs4 Kif20b Fancl Cntn3 Ate1 Rpe65 Veph1 Ncoa1 Dab1 Irf4 Cldn11 Dmrt1 Neto1 Nfkbiz Mgat4a Rpe Gata6 Npm1 Frmd3 Bmper Sult2a1 Jakmip3 Cd44
Rps27 Kcnj3 Vim Ssx2ip Epha7 Dnmt3a Nkx6-1 Fgd3 Pcdhgc5 Htr1a Glrb Ppp3ca Cxcl13 Smurf2 Sftpd Pex12 Arhgef3 Ube2d2a Dlgap3 Tpp2 Bcar3 Slc25a1 Mtpn Klf12 Pdlim1
Tpk1 Myo10 Lrfn5 Prlhr Entpd7 Cpox Pard6g Csrp1 Tle3 Tgif1 Scn10a Fam98a Ubn2 Gulp1 Pcsk1 Dcakd Tnik Ntrk3 Il6ra Ppp2r2d Lrrc17 Meis2 Gli2 Cdh1 Syt8
Taf13 Mogat1 Socs2 Phf11 Spink8 Lca5 Elfn1 Dstn Sh3glb1 Pole4 Slc22a23 Abr Thrsp Klf15 Cerk Cyth3 Tmeff2 Rasa1 Rpia Heyl Efemp1 Usp31 Nnmt Cd55 Gzmk
Actb Plin2 Psen1 Gmds Tgds Pdhx Gdpd1 Celf2 Rora Col2a1 Ipcef1 Tubb2b Htr7 Mb21d2 Dmap1 Nck2 Spata2 Rasal2 Ucma Polr2e Trak2 Abcc4 Far1 Hsd17b3 Kcne2
Hspa12a Adra1b Plb1 Capns2 Mobp Dynlrb2 Slc6a8 Dcaf10 Crtap Epha3 Rad51d Trmt5 Glrx3 Robo1 Irf2 Mpdz Sptlc3 Tprg1 Prrg1 Inpp5d Papolb Efcab10 Hes1 Fah Rasgrp1
Thrb Trak1 Ppa2 Nox3 Lmo4 Cdk5rap1 Rsu1 Cyld Cyp7b1 Elavl4 Spata13 Etv1 Smad2 Cflar Map2 Rhoq Slc67a2 Runx2 Rfk Foxb1 Gemin6 Cyb561 Rpl38 Scfd2 Lyzl1
Sez6l Tcea1 Tnfaip8 Dhrs4 Gnl3 Hdac2 Adra1d Sil1 Ahr Ppp2r3c Cdk14 Dusp21 Ncapd3 Tmc1 Cpn1 Krt18 Adcy1 Spon1 Tpo Fndc3b Sipa1l1 Dhx35 Trim2 Trappc6b Il6st
Pigq Ppp2r3a Mprip Sipa1l3 Tmem68 Chsy1 Erbb3 Sema4c Gabrg3 Tectb Pdia2 Appbp2 Lrp2 Msc Atp9b Htr1f Btbd9 Osr2 Hs3st6 Akirin2 Rbpj Pik3c3 Fyttd1 Lin28a Tdrd3
Pde7a Khdrbs2 Olfm4 Sgk1 Vps45 Dip2c Tyrp1 Slc44a1 Nfyc Tacc1 Crim1 Elk3 Kcnh8 Spry2 Inpp4b Rap1gds1 Elavl2 Eif4e3 Snx30 Qtman Fndc3a Pccb Usp40 Atoh8 Rnf166 Sucla2
Eif3h Tgfbr2 Rxrg Lmna Tmsb4x Nmbr Rab6b Cblb Disp2 Sytl3 Ino80d Ebf3 Gli3 Cd81 Efhd2 Nav3 Slc37a1 Pde5a Dapl1 Lrrfip2 Lmo7 Vwa5b1 Commd10 Gna12 Kcna10
Ppp1r9a Epb41l4a Nuak1 Dcun1d1 Gca Phf14 Egln3 Ippk Folh1 Pcdh9 Prps1 Strap Tacc3 Dpf3 Trib2 Ddx20 Nrbf2 Gata3 Dclk1 Nmur2 Pacrg Recql Polr1a Ftmt Hook1
Galnt5 Epdr1 Cd28 Gpd2 Lyplal1 Ldb2 Rgr Cbln4 Cgnl1 Asah2 Rock1 Tlr4 Rab28 Nfasc Pbx1 Cadm2 Oxsm Hspa5 Tox3 Gnao1 Ddx1 Jph1 Tmtc2 Plscr4 Mllt10
Lipn Kif5b Mecom Tacr3 Eif4g3 Ppp6c Ccdc68 Gpr61 Tacc2 Poll Fat4 Arsi Zbtb38 Ostf1 Gpc5 Fam53b Txnl1 Myo1d Btrc Adck1 Ndfip2 Ihh Rps29 Trank1 Mtr
Phlpp1 Ncam2 Ccdc82 Actr2 Nod1 Nsmce2 Eid1 Coxfa4 Lrrc1 Prpf40a Vps13b Bmpr2 Sike1 Paqr3 Slc41a2 Mid2 Ostn Tsen15 Tbcel Snapc1 B3galt5 Gfra2 Irx5 Tspan12 Flrt2
Nr4a2 Adcyap1r1 Cacng5 Ncald Adamts15 Kcnk2 Elac2 Kank4 Nid2 Cmtm7 Bin3 Cacna2d3 Fam185a Stoml3 Nr2f1 Commd8 Sec61g Riok2 Birc2 Myot Spry1 Dcp2 Phkb Cenpf Dnajc6
Apaf1 Flrt3 Cbx7 Arid3b Fsip1 Oxr1 Elovl6 Tbc1d21 Adrb2 Man2a1 Alox5 Slc18a1 Agps Rnf121 Ablim3 Mrps15 Lyst Mat2b Lrch1 Lrp11 Armcx2 Nudt12 Mreg Plxna2 Gadd45g
Eef1e1 Rpusd4 Esam Rtn4 Tfpi2 Nrip3 Synpr Auh Efcab9 Zbtb43 Nrf1 Tecrl Zfat Irx6 Samd5 Zbtb20 Gria2 Mei4 Znhit6 Tead1 Atmin Ier5 Cbx5 Ptprt Cpeb4
Sh3bp4 Bcl2 Yipf1 Ankib1 Angel1 Sacm1l Hsf2 Gpc4 Nlk Eif2b2 Irs1 Slco4c1 Stx17 Axin1 Spats2l Nrxn1 Wnt5a Nr2c2 Pfkm Tubb3 Jam2 Uncx Layn Hao1 Tecta
Epsti1

Gene set: OLIG2 23332759 ChIP-Seq OLIGODENDROCYTES Mouse
Study: PMID:23332759
